Organism: Homo sapiens
Source: Harmonizome dataset GO Biological Process Annotations 2025
Set type: biological process
Association: gene-biological process associations from curated gene annotations
Measurement: association by literature curation

Genes (7):
CACNA1C, CACNA1G, CACNB2, SCN10A, SCN4B, SCN5A, TRPM4

Gene set: AV node cell action potential
An action potential that occurs in an atrioventricular node cardiac muscle cell. (Gene Ontology, GO_0086016)
Link: http://amigo.geneontology.org/amigo/term/GO:0086016
